Gene list: MP_DECREASED_GLYCEROL_LEVEL
Species: Mus musculus
Database: MSigDB 2026.2.Mm, Mammalian Phenotype Ontology
Description: reduced level of trihydroxy sugar alcohols that are precursors for synthesis of triacylglycerols, and of phospholipids and cellular glucose in the liver and adipose tissue; fat catabolism results in the release of glycerol and fatty acids into the bloodstream to be used as an energy source
Exact source: MP:0003440

Members (29):
- Adck2 (aarF domain containing kinase 2)
- Aqp7 (aquaporin 7)
- Bhlhe40 (basic helix-loop-helix family, member e40)
- Bscl2 (BSCL2 lipid droplet biogenesis associated, seipin)
- Cblif (cobalamin binding intrinsic factor)
- Ces1d (carboxylesterase 1D)
- Chd7 (chromodomain helicase DNA binding protein 7)
- Cibar1 (CBY1 interacting BAR domain containing 1)
- Defb14 (defensin beta 14)
- Dhtkd1 (dehydrogenase E1 and transketolase domain containing 1)
- Dop1b (DOP1 leucine zipper like protein B)
- Elk4 (ETS transcription factor ELK4)
- Entpd1 (ectonucleoside triphosphate diphosphohydrolase 1)
- Epb41l5 (erythrocyte membrane protein band 4.1 like 5)
- Gsk3a (glycogen synthase kinase 3 alpha)
- Gys2 (glycogen synthase 2)
- Lipe (lipase E, hormone sensitive type)
- Lrig3 (leucine-rich repeats and immunoglobulin-like domains 3)
- Mgll (monoglyceride lipase)
- Mindy1 (MINDY lysine 48 deubiquitinase 1)
- Nsun2 (NOL1/NOP2/Sun domain family member 2)
- P2rx7 (purinergic receptor P2X, ligand-gated ion channel, 7)
- P2ry13 (purinergic receptor P2Y, G-protein coupled 13)
- Rpia (ribose 5-phosphate isomerase A)
- Rpn2 (ribophorin II)
- Scube3 (signal peptide, CUB domain, EGF-like 3)
- Setmar (SET domain without mariner transposase fusion)
- Sidt2 (SID1 transmembrane family, member 2)
- Thrb (thyroid hormone receptor beta)
